PMC5354678-oncotarget-08-10531-s008.xlsx-Chea Down PIK3Ca Altered T test-Unnamed 14
Homo sapiens, Enrichr library Rummagene signatures

Study: PMC5354678
Set type: gene sets mined from supplementary tables of open-access papers
Resource: https://rummagene.com/

Labelled down (25):
- NRM (nurim)
- PXK (PX domain containing serine/threonine kinase like)
- PLPP5 (phospholipid phosphatase 5)
- PPIA (peptidylprolyl isomerase A)
- MTA2 (metastasis associated 1 family member 2)
- FIG4 (FIG4 phosphoinositide 5-phosphatase)
- CERS2 (ceramide synthase 2)
- TLN1 (talin 1)
- FHOD1 (formin homology 2 domain containing 1)
- PLCXD1 (phosphatidylinositol specific phospholipase C X domain containing 1)
- ZNF880 (zinc finger protein 880)
- DLGAP4 (DLG associated protein 4)
- OAZ1 (ornithine decarboxylase antizyme 1)
- PHACTR4 (phosphatase and actin regulator 4)
- MACF1 (microtubule actin crosslinking factor 1)
- MLXIP (MLX interacting protein)
- LASP1 (LIM and SH3 protein 1)
- SPG21 (SPG21 abhydrolase domain containing, maspardin)
- PLCG2 (phospholipase C gamma 2)
- NECTIN3 (nectin cell adhesion molecule 3)
- TCF3 (transcription factor 3)
- HIP1 (huntingtin interacting protein 1)
- TEAD1 (TEA domain transcription factor 1)
- TMEM39B (transmembrane protein 39B)
- SESTD1 (SEC14 and spectrin domain containing 1)
